Disease: Malignant neoplasm of cardioesophageal junction of stomach
Species: Homo sapiens
Database: DisGeNET, all sources
UMLS: C0346619
Class: Neoplastic Process

Score 0.1 to 0.3 (1):
ERBB2

Score below 0.1, mostly text-mined (25):
MET, CD274, KRAS, MAP2K7, PTPN11, TYMS, ALDH1A1, CD44, DPYD, EGFR, ESR1, ESR2, FGFR2, GSTP1, HGF, KDR, MST1R, SERPINE1, PLG, SRM, TRIO, UGT2B7, PROM1, SPHK1, ABCG2
